long-chain fatty acyl-CoA dehydrogenase activity
Drosophila melanogaster, Gene Ontology annotations

Catalysis of the reaction: a long-chain 2,3-saturated fatty acyl-CoA + H+ + oxidized [electron-transfer flavoprotein] = a long-chain (2E)-enoyl-CoA + reduced [electron-transfer flavoprotein]. A long-chain fatty acid has an aliphatic tail containing 13 to 22 carbons.

Identifier: GO:0004466
Synonyms: long-chain-acyl-CoA dehydrogenase activity
Parent terms: is a acyl-CoA dehydrogenase activity
Aspect: molecular function
Evidence codes: IEA electronic annotation; ISS sequence or structural similarity

Genes annotated directly (2):
- Egm (Enigma): enables, ISS
- Acadvl (Acyl-CoA dehydrogenase very long chain): enables, IEA; ISS
